GO term: G2/M transition of mitotic cell cycle
Species: Saccharomyces cerevisiae S288C
Database: Gene Ontology annotations
Description: The mitotic cell cycle transition by which a cell in G2 commits to M phase. The process begins when the kinase activity of M cyclin/CDK complex reaches a threshold high enough for the cell cycle to proceed. This is accomplished by activating a positive feedback loop that results in the accumulation of unphosphorylated and active M cyclin/CDK complex.
Identifier: GO:0000086
Synonyms: mitotic G2/M transition
Parent terms: is a mitotic cell cycle phase transition; is a cell cycle G2/M phase transition
Aspect: biological process
Evidence codes: IBA biological aspect of ancestor; IDA direct assay; IEA electronic annotation; IGI genetic interaction; IMP mutant phenotype; IPI physical interaction; NAS non-traceable author statement

Genes annotated directly (34):
- FKH2 (forkhead family transcription factor FKH2): involved in, IGI with FKH1 PMID:10747051; IGI with FKH1 PMID:10894548; IGI with NDD1 PMID:10894549; IMP PMID:10899128; 5 more
- CAK1 (cyclin-dependent protein kinase-activating kinase CAK1): involved in, IMP PMID:8752210; IMP PMID:8752211; IBA
- HSL1 (protein kinase HSL1): involved in, IMP PMID:10490630; IBA
- SKP1 (SCF ubiquitin ligase subunit SKP1): involved in, NAS PMID:14747994; IMP PMID:8706131; IMP PMID:8706132
- CDC53 (cullin CDC53): involved in, NAS PMID:14747994; IGI with SIC1 PMID:7954792; IGI with SIC1 PMID:9736614
- SIN3 (transcriptional regulator SIN3): involved in, IGI with NDD1 PMID:17908798
- CDC4 (SCF ubiquitin ligase complex subunit CDC4): involved in, IMP PMID:10409741; NAS PMID:14747994; IGI with SIC1 PMID:7954792
- MCM1 (transcription factor MCM1): involved in, IMP PMID:7565744; IMP PMID:9171372
- ULP1 (SUMO protease ULP1): involved in, IMP PMID:10094048
- CDC5 (polo kinase CDC5): involved in, IPI with MCD1, SMC3 PMID:27325700
- RAD51 (recombinase RAD51): involved in, IDA PMID:32083180
- SFI1 (Sfi1p): involved in, IMP PMID:10455233
- ZPR1 (zinc finger-containing protein ZPR1): involved in, IMP PMID:9852145
- RPD3 (histone deacetylase RPD3): involved in, IGI with NDD1 PMID:17908798
- SCM3 (Scm3p): involved in, IMP PMID:17548816
- CDC28 (cyclin-dependent serine/threonine-protein kinase CDC28): involved in, IMP PMID:1427070; NAS PMID:1427070; IMP PMID:1849457; NAS PMID:1849457; 2 more
- CLB3 (B-type cyclin CLB3): involved in, IMP PMID:1427070; NAS PMID:1427070
- PPH22 (phosphoprotein phosphatase 2A catalytic subunit PPH22): involved in, IMP PMID:25387524
- HRT1 (SCF ubiquitin ligase complex subunit HRT1): involved in, NAS PMID:14747994
- CLB5 (B-type cyclin CLB5): involved in, IMP PMID:8319908
- CDC34 (SCF E2 ubiquitin-protein ligase catalytic subunit CDC34): involved in, NAS PMID:14747994; IGI with SIC1 PMID:7954792; IGI with SIC1 PMID:9736614
- CLB1 (B-type cyclin CLB1): involved in, IMP PMID:1427070; NAS PMID:1849457
- FKH1 (forkhead family transcription factor FKH1): involved in, IGI with FKH2 PMID:10747051; IMP PMID:10747051; IGI with FKH2 PMID:10894548; IGI with FKH2 PMID:10959837; 3 more
- SMC3 (cohesin subunit SMC3): involved in, IPI with CDC5 PMID:27325700
- CLB2 (B-type cyclin CLB2): involved in, IMP PMID:1849457; IMP PMID:8455600
- MCD1 (kleisin alpha): involved in, IPI with CDC5 PMID:27325700
- PIN4 (Pin4p): involved in, IMP PMID:15024067
- HSL7 (protein arginine N-methyltransferase): involved in, IMP PMID:10490630
- MIH1 (putative tyrosine protein phosphatase MIH1): involved in, IMP PMID:2649252; IBA
- NDD1 (Ndd1p): involved in, IMP PMID:10207056
- SWE1 (tyrosine protein kinase SWE1): involved in, IDA PMID:8253069; IMP PMID:8253069
- HTL1 (Htl1p): involved in, IGI with PKC1 PMID:12417720; IGI with STH1 PMID:12684875; IGI with RSC30 PMID:12684875; IGI with RSC3 PMID:12684875
- CLB4 (B-type cyclin CLB4): involved in, IMP PMID:1427070
- SFH1 (Sfh1p): involved in, IMP PMID:9154831

Genes annotated directly: involved in, IBA (9):
- KCC4 (serine/threonine protein kinase)
- KIN3 (serine/threonine protein kinase KIN3)
- VHS1 (putative serine/threonine protein kinase VHS1)
- SKS1 (putative serine/threonine protein kinase SKS1)
- PTK1 (putative serine/threonine protein kinase PTK1)
- KDX1 (putative protein kinase KDX1)
- PTK2 (protein kinase PTK2)
- KSP1 (putative serine/threonine protein kinase KSP1)
- GIN4 (protein kinase GIN4)

Complexes and other annotated entities (5):
- CLB3-CDC28 kinase complex: involved in, NAS PMID:1427070
- CLB1-CDC28 kinase complex: involved in, NAS PMID:1849457
- SCF-Cdc4 ubiquitin ligase complex: involved in, NAS PMID:14747994
- CLB2-CDC28 kinase complex: involved in, IMP PMID:1849457
- CLB4-CDC28 kinase complex: involved in, IMP PMID:1427070
